Disease: retinitis pigmentosa 92
Species: Saccharomyces cerevisiae S288C
Database: Alliance of Genome Resources disease annotations
Description: A retinitis pigmentosa characterized by relatively mild disease, with onset of night blindness and vision loss in the third to sixth decades of life that has material basis in homozygous mutation in the HKDC1 gene on chromosome 10q22.
Identifier: DOID:0061107
Synonyms: RP92
Parent terms: is a autosomal recessive disease; is a retinitis pigmentosa
Evidence codes: IEA electronic annotation

Associated genes (4):
- EMI2 (putative glucokinase): implicated via orthology, IEA based on HKDC1 (Hsa)
- GLK1 (glucokinase): implicated via orthology, IEA based on HKDC1 (Hsa)
- HXK1 (hexokinase 1): implicated via orthology, IEA based on HKDC1 (Hsa)
- HXK2 (hexokinase 2): implicated via orthology, IEA based on HKDC1 (Hsa)
